Set: POLR2A_MEL cell line_mm9_2
Species: Mus musculus (genes given as human orthologs)
Database: Harmonizome dataset ENCODE Transcription Factor Binding Site Profiles
Set type: transcription factor binding site profile
Association: gene-transcription factor binding site profile associations by binding of transcription factor near transcription start site of gene in cell line
Measurement: transcription factor DNA-binding by ChIP-seq

Genes (2163):
EIF1B, PDE4A, KGD4, FAM50A, KLF11, CBX2, IL3RA, EXOSC8, ACAD11, ADSL, COPS5, NAA16, ARV1, HYCC2, CFAP68, PES1, HLTF, PLEKHG2, JADE1, B3GALT6, CFAP52, GMEB1, BUD13, CGAS, CASP2,
NXPE4, HSCB, CEBPB, EME2, DCP1B, EFEMP2, MIER3, PIGV, MND1, CYLD, IL1R1, PAPOLA, IMPDH1, MRPS30, MYCBP, IFIH1, GSK3A, FBXO36, GOSR2, ETS1, CSNK2B, BANF1, BET1, DDX49, LTC4S,
HPS1, HEMGN, FANCI, NDST2, DPYSL2, ETV6, C9orf85, NFIL3, CALCOCO1, HSPA4L, DNAJB12, HYAL3, CBL, NME3, NENF, KIF4A, ACTN1, AMPD2, GATB, IBTK, ENTPD4, ARRDC3, G2E3, ARL1, NDRG2,
LRRC8B, CLCN6, NISCH, PLEKHO1, GDI1, DUSP10, AMER1, MCUR1, PCK2, ABCB4, FOSB, CASTOR2, KLHL17, MAPKAP1, CTSE, CD37, HMG20A, NT5M, DDX27, GALT, BRPF1, ABHD15, KIF14, MINDY2, PDHA1,
NMNAT3, PDF, NDFIP2, KMT2C, IGF2R, EIF2AK1, TEDC2, CHEK2, PIK3CG, AURKAIP1, CRB3, HNRNPA3, IFT88, HSP90AA1, GMFG, ARFGAP3, MBNL2, FCGR2B, DHRS3, CLASP1, ANTKMT, FADS3, EIF1AX, GPR146, ERCC6L,
ANXA11, AREL1, HEXIM1, BBOF1, EZH2, DYNLT3, MIER1, ATP11A, H2BC12, ALKBH1, ARFGEF2, DES, ITSN1, CENPH, MDC1, MTTP, FBXO44, CIT, GKAP1, PAX9, MIR20A, PALS1, PEX26, H2AC7, MSI2,
MISO1, F8A1, PHF20, BTD, MCRIP2, KLF13, BRWD1, PFKFB3, JUNB, MPHOSPH8, DPY19L1, SELENOH, BCAR1, ARMC5, DPH3, COQ8B, ENTPD5, HSDL2, CDKAL1, KIF15, MAFF, DDX56, CDK9, NNT, IBA57,
PHF7, ATG9B, PIH1D2, KIF3C, HCCS, WDCP, AP1G2, PIGW, PARP6, DPH1, HAT1, CCNK, MRPL55, NSMCE4A, ATP10D, CHMP6, LAMTOR5, CUL1, LSM2, LTK, LRPPRC, GNA11, MLLT1, HHAT, GDF1,
EBPL, NR1D1, CUL4B, B4GALT7, DVL1, CA2, DLG1, CARM1, APPL1, EMD, APOA1, AGO2, HNRNPUL2, NT5DC1, FOXO3, APEX2, PLCB2, DMAP1, CELA1, EAF2, HPCAL1, ANAPC7, DIP2A, FBXO8, IRAK1BP1,
MTMR6, MOSPD1, FAM199X, CEP68, AEBP2, CENPB, EDC3, MIR17, GPBP1L1, FAM78A, LEMD2, GMIP, BNIP3L, MARCHF5, FOXJ3, MUTYH, CAMK2N2, CPNE3, PHKA2, KPNA1, NFKBIA, PBRM1, ASB7, DDX6, EARS2,
IFT27, HLX, CMIP, MACIR, BRCC3, FOSL2, EHHADH, GCAT, MTMR1, HMGN1, APEH, EIF1AD, MAPK7, DHPS, CERS1, ATR, PCBP1, KHNYN, FYCO1, FAM161B, LRWD1, BRIP1, INTS7, INAFM1, AKT2,
LZTS2, PHF8, GPANK1, AAMP, KMT2E, COQ10B, NDUFV1, N4BP2L1, MDP1, LRRC45, CEP192, NADK2, AZI2, COG1, MIR301B, CDK6, ARMH3, PIGB, FLYWCH1, PAIP1, CSNK1G3, CFLAR, MID1IP1, PARP16, CARNMT1,
PI4K2B, PEX2, SHLD2, LIMD1, IKBKG, CYP51A1, GCN1, NFS1, IDNK, ADCK1, CAPNS1, DBI, DOCK2, TASOR, IREB2, E2F6, DUSP23, HNRNPA1, TEKTIP1, REX1BD, PIK3R2, ALAS2, CPT1A, EXTL2, PLXDC1,
MTCP1, DNASE1L1, CHAF1B, IRF2BP2, MED19, PLAGL2, ACO1, PCDHGC4, FUT8, BRPF3, C6orf47, CMTM3, NDUFS4, LASP1, CDK5RAP2, MOV10, GNB2, HSPA2, NUMBL, LTB, MAP3K1, ERO1A, ACAT1, AGO1, OXA1L,
ACSS1, NCOA4, DOK1, MITF, CENPE, NCOA2, CXorf38, PEX16, RBIS, PDS5A, FLNA, IRAK1, EHD1, FHIP2B, NDC1, AQP9, PIP4K2B, MRPS34, COA6, HECW1, LDAH, MRPL52, CATSPERD, PLEKHB2, NTF4,
NEK7, LRRFIP2, HYLS1, MIEF2, DAXX, BAG6, CDKN3, CTBP2, GABBR1, MRPS9, ELOVL6, M6PR, DORIP1, FRYL, ICE2, B3GLCT, FADS6, JMJD6, EMC2, CASK, ARK2N, NKAP, DDX54, PCDHGC5, MFSD8,
FUT4, OTUD1, CPAP, DEPDC1, SLC67A2, DRAP1, DIS3, ISY1, GDI2, BICD2, PARP11, GOLM2, DCAF11, ABTB1, DENND6A, CRPPA, DIPK2A, EXOSC6, DYM, FDX1, B3GNT3, GLRX5, KIFC2, NCKAP5L, DYRK1A,
FANCB, NUDT3, GRK6, MTA2, MEIOB, ALDOA, PATL1, FBXL2, H1-0, HNRNPR, EIF2S1, CREBBP, NUMA1, NXPE3, LCORL, PLSCR2, JPX, LRRC58, PEAK1, ACTL6A, ITPR2, IRF9, BHLHE40, BOD1L1, MAGED1,
ATXN2, MIR3960, HIGD1A, MRPL50, NFKB1, MATCAP2, CERK, LIN37, GALNT7, BMI1, GPRASP1, MAD2L2, GTF2F2, BRD7, CCDC59, HDLBP, BMP1, CAMLG, GMPR2, ACO2, MRPL2, PKNOX1, ECT2, GPR108, ARHGEF1,
EEPD1, COPS8, CDK5, DAPP1, BCL7B, ATP6AP1, LRP4, BICDL1, FBXL19, CDK20, HSF2, MSL1, ASTE1, PHKB, GRB2, DUSP3, GABARAP, LARS2, ORAI3, APBB1IP, INIP, NCKAP1L, COG3, MTARC2, KLHL23,
AURKA, COQ2, CIAO2A, ABHD8, CCDC12, GAA, CMTR2, KIDINS220, OSBPL3, COMMD6, ALG9, ERCC8, DTYMK, KANSL1, NAT8, DDX59, CBLL1, NXT2, GPC4, BAG5, GNAI2, LRRC8C, C1orf174, CWF19L1, DHRS7B,
PER1, HERPUD2, STEEP1, DPP8, PDK3, PCGF3, KRAS, BNIP1, MAZ, C1orf35, OSGEP, ATXN3, ITFG1, H3C8, KMT2A, PGM3, ATP6V1G2, ATOSA, FAM241A, CUL5, DNAJB14, G3BP2, FAM3A, ANXA7, DICER1,
KYAT3, NR4A2, FKBP1B, PIK3C2B, AKAP11, DHX29, NFKBID, AIFM1, MLH3, AP4S1, MEF2D, ABL2, PLCL2, BRMS1, MAPKAPK3, NIN, PLEKHO2, EEF2KMT, GLS2, CSK, PBX2, NUDT9, ACTR8, IDH3G, CFAP36,
ELOVL5, FBH1, H2AC12, ACTR1B, DPP7, PLAU, CYREN, FAIM, DTX4, PHKA1, EHD3, ABHD14A, PHPT1, GNL3L, HMGN2, DLEU2, ALPK1, DIPK1A, ARHGEF40, ELF1, GAMT, LMNB1, ABCB9, DNAH1, DCAF4,
AARS1, GLT8D1, ELK1, EIF5, CDADC1, GHDC, KPNA4, FICD, FNIP2, IGFBP4, PATZ1, EMC9, CRLF2, LATS2, MTRF1, INO80B, EIF2S3, CCDC97, ERLIN1, IAH1, IL9R, CEP72, C19orf38, ARHGDIG, AKAP9,
HIPK3, DOT1L, GPN1, AKR1E2, ADO, HMBOX1, CDV3, LRR1, OCRL, BEND3, HOMER3, ALOXE3, ADNP, DNTTIP2, HEY1, ELMO3, EHBP1L1, ABCA1, ACY1, FAM220A, CAPN2, ODR4, GPBP1, CPPED1, MTHFR,
CDIP1, NUFIP1, MAGT1, MMACHC, GNG2, DUSP2, ICMT, CDK5RAP3, CDCA7L, PINX1, FDX2, MEX3D, B3GNT9, CTDSPL, FZD5, FGD3, LMAN2, ANP32A, CBX5, MIR130B, C11orf68, MOB3A, PEX1, MIA2, CCDC191,
KIF9, ITPKB, CCDC138, KDM5D, LGALS8, MIR760, DDX43, CSNK1G2, DSN1, HSPA13, ARID3A, ATAD2B, KHDRBS1, BCL7C, PCGF6, PHF23, B3GNT1, SLC49A4, AP3B1, DCUN1D1, MED11, MIDEAS, NMT1, OTUD6B, LST1,
APOOL, MBD2, ABHD13, ALG13, FMR1, H3C4, ATP7B, MRPS28, ABHD14B, NDUFAF6, CRTAP, PRMT2IP, KCTD6, ATP5MG, FLII, SLF1, LRRC75A, MST1R, MPND, PDCD6, GDF11, PLCG1, FAM8A1, IDI1, VMA22,
CREB3, PCGF2, CDCA3, CCDC88B, ECD, IMPA2, AP4M1, ORMDL3, MAP2K5, MIR149, NR2C2, CAGE1, FANCC, JKAMP, BSDC1, LYRM4, ATG9A, SLC71A2, CACNB1, MGAT5, MFSD6, CNPY3, ANAPC15, MAGOHB, NRM,
FAM111A, MRRF, CTU1, OXSR1, C1GALT1, BTBD19, CD68, NIPSNAP1, MBOAT1, NYAP1, NEIL1, MYBL1, MRPS27, MSL3, PGAM2, NQO2, LALBA, AMZ2, GTF2A1, ANKRD28, CFL1, ARL8A, MTHFD1, ERH, ALMS1,
DDX3X, ABT1, FIZ1, ANKRD17, CACTIN, INPP5B, ERC1, DNAJC19, LAPTM4A, PHF6, ATXN7L3, PDPK1, EEIG1, DYRK3, PHC1, ORAI2, PDE7A, CHST11, FAM120C, CENPO, METTL4, CYP2U1, CDCA5, MORC2, MEX3A,
PFKP, NEDD4L, KIF3B, BIK, DBP, KBTBD2, B9D2, CDK4, DHRS7, DTX3, ORMDL2, EIF3L, NAT10, GSS, MAP3K11, MIR345, MIS18BP1, DDX10, FBXL17, INKA1, ADK, MIF4GD, NEK11, NINJ1, DAD1,
ATG14, DEDD, GSK3B, PHF21A, AVIL, EXOSC9, HOXC10, NHLRC3, EPB41L5, MED13L, EIF3D, PIK3IP1, NIFK, CHMP7, CENPK, ILRUN, EXOC5, DEPTOR, CD48, IPO11, LYRM1, GPHN, MON1A, ARAP3, CCDC181,
LOXL3, PLSCR1, FEZ2, CYB5D2, EXD2, CENPP, LIPT2, DAPK3, MED12, BOLA2, PARD6B, CNOT6L, GORASP1, BABAM2, ALKBH7, CNPY2, OAS3, DEPDC1B, HNRNPA0, MYO5A, CYB561D1, GYPC, ENTREP3, FAM20B, GET4,
GNA12, ATN1, PIN4, CD55, PEF1, LRP5, HIC1, AMFR, FHIP1B, ENO1, HMMR, CD248, AP1S3, IGBP1, TWNK, ESPNL, KRIT1, MSH6, GNL3, PHETA2, PDZD8, ANKIB1, CEP170B, EIF4EBP3, ANTXR2,
APOO, COMTD1, DNAAF9, NUDT6, MICALL2, CD99L2, NFE2, GLTP, METTL25, HCFC1R1, C1orf198, ITSN2, CFAP418, C11orf91, DENND2D, DTNB, LRRCC1, ACHE, CECR2, PDZD7, FOXO4, DOCK11, FOXN2, PIGQ, MBTPS2,
ODF2L, GTF3C5, ARHGAP11A, CKS1B, GNG5, NHP2, HDAC8, FBXO42, BAD, TEDC1, BBC3, LRP10, FBXL4, MRPL43, NUDT5, CCNJ, GNPTAB, ATXN7, HYI, NFE2L1, DCPS, DDX3Y, ITPKA, EHBP1, C1GALT1C1,
INO80C, AKT1, DCAF5, GSKIP, ARMCX5, GSR, CAST, ARHGAP45, GGTA1P, ATP8B2, ARHGAP4, NUMB, NUDT2, P4HA2, PDS5B, MEMO1, BRMS1L, FEM1B, AGRN, PHLDB1, NUCB2, PLOD3, CLOCK, OGT, MIR2861,
ARID1B, GPR157, CIAO1, MPPE1, NEDD8, HK2, PCED1A, AMPD3, FAM219B, LMBRD1, MYO19, CHPF, CC2D1B, CERCAM, KLHL24, OXCT1, GLRX2, LIG3, MED14, DDX23, NAGA, MXI1, IKZF1, EXOC1, DCUN1D3,
ING3, PKM, ABCC5, ODF2, ATG2A, LRRC8D, ADAR, NABP2, C5orf63, VIRMA, OTUD7B, MIR92A1, CEBPD, LRCH1, NEDD4, ENOPH1, VCF1, BTF3L4, MAP1LC3A, MICB, GK5, MTCH1, IMP4, ATG4C, NUP133,
LAMC1, KDM6A, MNT, GRIN2D, PIGO, B3GNT8, ABHD17B, HDGF, ATP8A1, CDKL3, ERMAP, NUP88, H2AX, COQ6, GOLT1B, CENPC, NUDT13, ABCB7, DCTN1, AP5Z1, CMC1, KIAA0825, NSDHL, MBNL3, ARL6IP5,
FLT3LG, CAMK2G, ALG5, DHFR, TSLIG3C, TMEM250, PARP14, CHRM4, BLOC1S1, DCP1A, NFYA, HEBP1, AKIP1, PHF5A, ATP2B1, BLOC1S5, GPALPP1, NOS1AP, ARID2, CCDC6, DSTYK, NAA10, PHLPP1, PLTP, NUP153,
DUS4L, GLMN, HES7, GSTM1, LRRIQ3, MFN1, AIRIM, GAB3, DMXL2, CAMTA1, HYAL2, PDCL, COXFA4L2, TIMCC, INO80, MRPL53, APH1B, KAT2B, BTBD8, PKLR, CTF1, PKN2, TMEM94, B4GALNT1, PITPNM1,
PRORP, IDUA, BCAP31, METTL3, BAG2, MLX, DPAGT1, COPZ1, IGF1R, ABHD4, ACVR2A, DHX58, PDHB, FOXRED2, MEPCE, LRRC27, INPPL1, KLF16, MFSD1, CYB5R4, GRAMD4, NFAM1, BCS1L, CASP7, AGGF1,
CCSER2, FUNDC2, MINPP1, HUWE1, AP5B1, CASP9, ASXL2, NUDCD2, G6PC3, DALRD3, MYH9, ANKRD12, OARD1, EPC2, ABHD10, AMIGO3, ANP32B, PELO, KDM5C, DDX39A, NEK1, GNA13, ATP5PF, NONO, NDUFB2,
MTMR14, MGAT1, ELAC1, MSH5, DHRS13, NVL, CWF19L2, L3HYPDH, ISCA1, COMMD4, MAGIX, TENT5A, HEXB, HMGN5, FAM234B, LNX2, ANAPC13, IFNAR2, EDA, CSPP1, FAM193B, NOVA1, CISD2, GLUD1, BMP8A,
KEAP1, DDX50, PIAS2, KCTD7, NOP16, BID, IL4I1, TENT4A, GOLGA4, PBDC1, C1orf162, ELP2, CDC42EP3, CWC27, GPR180, FBXO4, MIR219A1, KIF24, DUSP12, CTDP1, CRADD, C17orf58, MICU2, OLFML2A, CACYBP,
LLGL1, CFAP96, ITM2C, PIK3R4, IPO4, TRMO, GGACT, NKAPD1, CNOT1, NEK9, FASTKD3, CDH24, BCL11A, MUS81, PAN2, CBFA2T2, MYD88, CNPPD1, NDUFA1, KPNB1, OXNAD1, ARSK, DGKZ, MTX1, CKS2,
CRCP, CLIP1, AAGAB, GAS5, CDCA8, CXCR4, PLA2G12A, CDA, MAPK9, MEX3C, PARP4, ELP6, PCBP4, MOSPD2, FBXO11, PDCD10, MIR451A, LENG9, KDM3B, EVA1C, LRBA, YJU2, CCDC88C, H2AC11, NAA38,
GMNN, FGF19, BORA, AMMECR1L, NLRX1, CUX1, MGARP, ATIC, GPN3, AKT1S1, PELI3, H2AJ, RETREG2, MON1B, ATF4, DDX51, MIR5100, ATL1, NCAPD3, ME1, DPH7, BIN3, C14orf119, HOMER1, HNRNPUL1,
PLK1, ADAM17, DNAJC13, NT5C, NDUFAF2, MIR144, FBXO5, MORC4, GBE1, IFI27L1, GDF3, LINS1, CENATAC, CEP128, ACTRT3, NCAPH2, GNA15, CSTF1, C2orf42, EIF5B, PHLDA2, FAM76A, DDIT3, HEATR1, GPAA1,
ISG20L2, LRRC49, MLLT10, KATNAL1, ABCG4, ATL3, ARFGAP2, PIF1, IL6ST, KANSL1L, NUP62, COPA, PLIN3, DHX33, KCNN4, ARHGDIB, AKR1B10, CCDC22, EGLN2, FOXP4, FADS2, BET1L, NKAPL, HPS3, ATRX,
COA8, ERBIN, FBXO33, CLCN2, FCF1, BOD1, HCFC1, DIAPH3, PDZD4, FAM193A, FLI1, HAUS4, HNRNPDL, CCDC71L, NCSTN, KIF21B, LRRC40, CRTC2, ARHGAP25, GOLIM4, CDC123, FAAH, MECP2, C20orf96, CCNY,
ATF5, ACAA1, KLHDC2, LIMD2, INTS15, DNASE2, MOB3B, FGFBP3, ECPAS, HSD17B11, BAZ2A, LYSMD1, GNB4, CYB5D1, BIVM, PHF21B, MED10, NUTF2, ANKRA2, AP1S2, PDZD11, NOL7, CCNE2, POGLUT2, EPB41,
GNPNAT1, PLEKHA2, MTHFD1L, PLXNC1, ESRRA, INO80D, INTS9, MXD3, ENOX2, PDE12, NKRF, PDK1, MBOAT7, MMP14, MIR425, NHEJ1, FZR1, JMY, BTBD2, METTL17, CISH, EIF4EBP1, CMPK2, LRIG2, GMEB2,
ATXN2L, PIAS4, NBEAL2, KATNAL2, EHMT2, NUDT16, CRAMP1, GRK5, BMPR1A, AUH, FAM149B1, ITPR3, BLOC1S3, MGA, ISCU, MYH10, OTUD5, MRTFB, PAFAH1B3, KIAA1143, DVL3, INTS12, EIF2B2, MIR17HG, PGPEP1,
NOP9, KCNK5, PECR, HECA, CEP63, CMTM7, BOLA1, AS3MT, ERCC6L2, CDIPT, OSBPL2, MRPS14, HNRNPL, ARL10, ARL6IP4, PGP, MLST8, NOC4L, NME6, C2orf76, GOLGA7B, CENPF, BIRC3, LONRF1, NICN1,
ADI1, CEACAM1, CWC22, GTF2I, HDAC6, ELL, PCM1, HSD11B2, LSM6, MEX3B, PCNT, PCLAF, EML6, PHACTR4, ENO2, SHFL, EXOC6, METTL14, PANK4, CAND1, MIEF1, ING5, ATF7, MAFG, KAT6B,
PIERCE2, HMCES, MBTD1, COQ3, LEPROT, MRPL34, FXN, CCHCR1, ANKRD16, DNPEP, MOB3C, EFNB1, SINHCAF, CALHM2, KIAA0232, ABCD3, MRPL21, BAP1, CMPK1, DARS1, NOL6, BCL3, KIAA1328, NAA25, E2F8,
ADIPOR1, IWS1, MTNAP1, TLNRD1, IFT46, MIR18A, MAFA, FBXL20, GSTK1, CIPC, APEX1, BBS12, ACP1, CIC, NUP58, NBN, IRF2BPL, CD82, CEP70, LOC100129361, LIG4, CINP, MACROD1, DPH5, PHIP,
GMDS, CDC14B, CARS2, GRAMD1A, DNAJA4, HEMK1, MSH3, JADE2, PLCG2, DNAJC9, CEP120, LAMTOR2, KPNA3, IMMP2L, HABP4, FRAT1, NGDN, H2AC14, ATF7IP, METAP2, KIF18A, MCM6, GSE1, IQCH, FDPS,
CIZ1, CDK16, DENND1A, GATA1, NSUN2, ZFTA, GGA1, NRAS, ATG10, GRHL1, BCORL1, CCRL2, CHCHD1, MYNN, CETN3, ALKBH5, CDKN1B, AIMP1, COA5, DNAJC21, GSTZ1, MCCC1, CRYZ, NR1D2, SAMTOR,
AKNA, DSCC1, CLCN5, MIRLET7I, IQCE, EP300, KDELR3, CLASP2, IRGM, KLHL15, CHEK1, C6orf136, EGLN3, MAN2B1, INTS6, CLN6, RIPOR1, CCDC28B, NDUFB10, ANKZF1, CBLB, DHX30, LDLRAD4, MESD, KDM2A,
HMGB3, FDXACB1, HACL2, CLIC1, NPHP3, CORO7, ACIN1, EFNA3, ADNP2, NFXL1, MINDY1, ITGB1BP2, NFKBIL1, DCLRE1A, PDXDC1, GMPPB, PCBD2, ANKS1A, ACSL5, GTPBP4, FNTB, NKTR, ARAF, MIR191, ACP6,
CCAR2, MYO9A, MEIS2, NF2, CEP57L1, ATXN10, NCKAP1, PJA1, C8orf58, ACAD8, GEMIN8, PIGK, BRD9, CLPTM1L, ARSG, PIAS1, FEM1A, MIR330, KCMF1, CIB2, CAPZA1, NPC1, CD151, GSTT2, DOLPP1,
NAIF1, ITGA4, NAMPT, KIF16B, FCHSD2, ARF6, DOK2, FOXH1, ARHGEF12, KIAA0586, MSL2, MDH1, HIPK1, H2BC17, FCHO2, GRK2, CHMP2B, NF1, DDX39B, ASXL1, HOOK3, PINK1, ETFA, MTERF3, CLPX,
ANKRD9, BMP2K, E2F1, FANCF, C20orf173, PGK1, TMEM131L, MIR762, H2BC14, PARVB, GNB1, DTNBP1, MICALL1, ARHGEF11, GYG1, ELP1, PABIR2, AHNAK, ATP13A2, NPLOC4, FAM216A, AFF3, CRYZL1, HIGD2A, HOXC4,
NLGN2, KLC1, CETN2, FAM120A, C18orf32, EFCAB11, BCL2L13, ADAMTS6, DNAJC3, MBIP, LYPLA1, GALNT1, OSM, BAZ1B, MTA3, MBLAC1, PLS3, DENND5A, NAA50, AFF4, NAXE, METTL23, FGF11, KLHL22, AMBRA1,
JPT2, ARHGAP26, NUP98, HOXC9, NDUFB4, ABCC1, MXRA8, ITPK1, MRPS22, LAMA5, TENT4B, ACTR3, MBNL1, IFT80, CCND3, HEXA, MOCS2, IFT140, DGKA, CEP44, MCRS1, DNM1, FTSJ1, PIP5K1B, LAGE3,
NAB2, AGPAT1, MTFR1, ADCY6, DKC1, GTPBP6, MGRN1, LSM4, ARF4, FHDC1, CNNM3, PDCD4, LRFN4, BTBD7, PHETA1, AMMECR1, FAM120AOS, OSCP1, MLLT11, PHLDA3, CYSRT1, MST1, FUNDC1, KAT7, ANKRD50,
EIF4ENIF1, KLHL18, CHMP1B, PIMREG, DDX20, PCSK7, ARSB, MAX, NOL4L, BRI3BP, MYCBP2, MIR19A, NHLRC2, HDAC7, MTRR, P2RX4, ITFG2, MLLT3, PFN1, FBXO6, MYB, MPZL1, HOMEZ, ABCC4, ASPM,
FAF2, AGTPBP1, CNOT3, HSPBAP1, ERGIC3, HSPA8, MAML3, KIF2A, NUDCD3, CXXC1, BCL2, ATP2C1, NIPAL3, BLM, SPMAP1, CAPN1, ANKMY2, HAUS7, CLYBL, IFRD2, ASB6, ALKBH8, DUSP6, COPE, CDKN2C,
NDUFB11, HIVEP1, LRMDA, KLHDC1, CSDE1, GPS2, NCOA7, ABCB8, COPG2, CACNA1F, CDC42SE1, CAMSAP2, AP1M1, COPB2, LMAN2L, CHD1, LRP8, MORF4L1, LARP1, CROCC, HDAC2, GTPBP1, ATP6V1D, IPO5, BCAT2,
DENND1B, ECI2, MIIP, AP3M1, MED16, BCLAF3, CTSB, HTATSF1, LPIN2, ISG20, ARID1A, CHCHD4, ATP6V0A2, FADS1, DIS3L, ADH5, EEIG2, CIART, DBF4, PDP1, CTDSP1, PDCL3, NIPBL, HNRNPK, DLGAP5,
MPP1, PANK1, CHURC1, BORCS6, PIP4K2C, GPR137, CAMTA2, FRRS1, NLN, GLB1L, PCNX3, NDUFS6, EIF3M, PLP2, CUTA, LEO1, ABCD1, MBP, MLEC, ARHGAP35, CHML, ACYP1, MRPL24, CTCF, KCNH3,
MMGT1, KDM2B, MMADHC, MZT1, CASD1, ALG11, AKR1A1, PARVG, OSBPL9, LRRC73, EMILIN2, HEATR6, FBXL12, GLB1, ARHGEF25, CTNNA3, LIN54, KAT5, CARF, NAA80, DOCK8, BLOC1S6, KIAA1549, MTO1, GTF2H2,
MTMR9, MAF1, PAK1IP1, LMF2, HMGCR, MYPOP, GP1BA, MCM7, IGHMBP2, DPP4, PIBF1, BRD2, ERAP1, CPOX, NDUFAF3, PAQR8, HBP1, FBXO2, KLC4, C9orf40, DENND4A, NIPA1, ARCN1, N4BP2, MAN1A2,
CD2AP, ERFE, CCDC25, EMP3, GADD45G, HDAC11, EML2, ATP6V1A, CYRIB, CTPS2, AFTPH, PFKFB1, BAK1, ACSL4, CHIC2, FBXL3, MSH4, HECTD1, DNAJC14, CDCA2, PALS2, COG5, RTRAF, CDT1, DHRS1,
MAP4, DNAAF5, CBLN3, C18orf54, CCDC85C, COLGALT1, NUDT18, ACOT2, FARS2, DUS3L, ERG28, PABPN1, DOCK9, DPF3, CTBP1, JARID2, GMFB, STN1, H2BC7, LPIN1, DHRS4, IGSF8, HACL1, EEF1G, LACTB,
DHX36, DOK3, GABPA, CCPG1, ATF6, CCDC66, PBK, MAP4K5, PCCA, HNRNPD, MFSD2B, CRELD1, G6PD, LETM1, ATG4A, COPS3, IDS, BZW2, IMPACT, BCAP29, CEP15, ATPAF2, ERCC6, CHST15, MAP3K4,
ABHD11, COL20A1, NUCKS1, COX7B, BRAF, CYB561, ITPRIP, IRGQ, EVPL, C8orf82, CEP97, AP5M1, ABL1, NEAT1, ELF4, DNAJC7, TMEM267, ACTN3, NAA30, DNAJC4, ATG2B, HERC1, NDUFB3, MIR718, NAB1,
MSANTD2, FAM117B, B3GALT4, KDM7A, INTS6L, CENPM, GNG10, MGST3, OPTC, DENND4B, PHF2, ANKRD39, HP1BP3, LZIC, ATXN7L2, DNAJC27, PIK3R5, FPGT, L3MBTL3, GRN, GSTCD, ALDH2, MFF, HTR2A, NOL8,
CEP350, MBLAC2, COX19, PRXL2C, POFUT3, CCNB2, ATP11C, MAIP1, NUB1, FBXL14, ARL2, CPEB3, MIR142, TLE5, MIPOL1, EXOSC10, KAT2A, LSM10, GTF2IRD2, ATXN1, MNS1, CLK3, MLLT6, BCL9, LRRK1,
NAA15, ABCA5, GRIPAP1, DTL, FXR1, FAM156A, HS6ST1, LARP1B, ARMC1, KRCC1, CSNK1G1, CFAP184, MAN2C1, MAT2B, MGAT4B, PIAS3, NUBP1, IZUMO4, SHLD1, CFL2, ZFTRAF1, CNOT6, E2F3, AGPS, COG7,
NMNAT1, COX7C, ATP5ME, CERS2, CCDC142, MRPL36, ERCC4, IVNS1ABP, AIMP2, DUSP7, CDK7, PDE6D, MPLKIP, CRIP2, HSPB9, PLA2G6, ARHGAP21, NIPSNAP2, MARK2, LRP12, PAQR9, LYSMD4, MAPKAPK2, AGL, LONP1,
OAF, HEATR5A, KCTD9, GTF3C2, GID8, ANKS3, ITGB1BP1, DEK, GON7, DLST, DGKD, GID4, CPSF3
